microRNA set: ARHGEF25
Species: Homo sapiens
Database: miEAA, NPInter mature

microRNAs (1):
hsa-miR-328-3p
